Organism: Mus musculus
Source: Mouse Genome Informatics, Mammalian Phenotype annotations of single-gene genotypes

Genes whose perturbation gives this phenotype (9):
- C1qa (complement component 1, q subcomponent, alpha polypeptide): C1qa<tm1Mjw>/C1qa<tm1Mjw> PMID:20375278
- Fgf13 (fibroblast growth factor 13): Fgf13<tm1Jom>/Fgf13<+> PMID:26063919
- Gpr158 (G protein-coupled receptor 158): Gpr158<tm1(KOMP)Vlcg>/Gpr158<tm1(KOMP)Vlcg> PMID:29419376
- Lrrk2 (leucine-rich repeat kinase 2): Lrrk2<tm1.1Dlbe>/Lrrk2<tm1.1Dlbe> PMID:27383589; Lrrk2<tm1.1Dlbe>/Lrrk2<+> PMID:27383589
- Mir501 (microRNA 501): Mir501<tm1Rchen>/Y PMID:35984881
- Pogz (pogo transposable element with ZNF domain): Pogz<em1Tnkw>/Pogz<+> PMID:32103003
- Ppp1r9a (protein phosphatase 1, regulatory subunit 9A): Ppp1r9a<tm1Pggd>/Ppp1r9a<tm1Pggd> PMID:16600521
- S1pr2 (sphingosine-1-phosphate receptor 2): S1pr2<tm1Ajml>/S1pr2<tm1Ajml> PMID:11553273
- Tbr1 (T-box brain transcription factor 1): Tbr1<tm1.1Csbd>/Tbr1<+> PMID:31680851

Phenotype: increased excitatory postsynaptic current frequency
increase in the number of occurrences of excitatory postsynaptic currents per unit time
Identifier: MP:0014378
Synonyms: elevated EPSC frequency; increased excitatory post-synaptic current frequency
Parent terms: is a abnormal excitatory postsynaptic current frequency
